GO term: iron ion transport
Species: Gallus gallus
Database: Gene Ontology annotations
Description: The directed movement of iron (Fe) ions into, out of or within a cell, or between cells, by means of some agent such as a transporter or pore.
Identifier: GO:0006826
Synonyms: iron transport
Parent terms: is a transition metal ion transport
Child terms with annotated genes: iron import into cell (2); transferrin transport (4); iron ion transmembrane transport (13); iron coordination entity transport (7)
Aspect: biological process
Evidence codes: IBA biological aspect of ancestor; IEA electronic annotation; ISS sequence or structural similarity

Genes annotated directly (5):
- MELTF (melanotransferrin): involved in, IBA; IEA
- SLC11A1 (solute carrier family 11 member 1): involved in, ISS
- SLC41A2 (solute carrier family 41 member 2): involved in, IEA; ISS
- SXPH (saxiphilin): involved in, IBA; IEA
- TF (transferrin (ovotransferrin)): involved in, IBA; IEA

Genes annotated directly: involved in, IEA (4):
SLC11A2, TFRC, FTL, FTH1

Further genes annotated to more specific terms (17):
- ABCB6 (ATP binding cassette subfamily B member 6)
- ABCB7 (ATP binding cassette subfamily B member 7)
- ABCC5 (ATP binding cassette subfamily C member 5)
- B2M (beta-2-microglobulin)
- CLTC (clathrin heavy chain)
- FLVCR2 (feline leukemia virus subgroup C cellular receptor family member 2)
- LMTK2 (lemur tyrosine kinase 2)
- MCOLN1 (mucolipin 1)
- MCOLN2 (mucolipin 2)
- SCARA5 (scavenger receptor class A member 5)
- SLC25A28 (solute carrier family 25 member 28)
- SLC25A37 (solute carrier family 25 (mitochondrial iron transporter), member 37)
- SLC39A8 (solute carrier family 39 member 8)
- SLC40A1 (solute carrier family 40 member 1)
- SLC46A1 (solute carrier family 46 member 1)
- SLC48A1 (solute carrier family 48 member 1)
- TATDN3 (TatD DNase domain containing 3)
